Microglial cell, Ventromedial hypothalamus (VMHvl)
Mus musculus, CellMarker 2.0

Cell Ontology: CL:0000129
Papers: Multimodal Analysis of Cell Types in a Hypothalamic Node Controlling Social Behavior. Cell 2019 (PMID 31626771)
Tissue: Ventromedial hypothalamus (VMHvl)
Condition: normal

Marker genes (1):
- C1qc (complement component 1, q subcomponent, C chain): experiment (PMID 31626771)
